Organism: Homo sapiens
Source: miEAA, miRTarBase mature

microRNAs (64):
hsa-let-7b-5p hsa-miR-1-3p hsa-miR-122b-5p hsa-miR-124-3p hsa-miR-1250-3p hsa-miR-1255a hsa-miR-1255b-5p hsa-miR-128-3p hsa-miR-130a-3p hsa-miR-130b-3p hsa-miR-141-3p hsa-miR-142-3p hsa-miR-153-5p hsa-miR-155-5p hsa-miR-200a-3p hsa-miR-202-3p hsa-miR-205-3p hsa-miR-216a-3p hsa-miR-2682-5p hsa-miR-27a-3p hsa-miR-27b-3p hsa-miR-301a-3p hsa-miR-301b-3p hsa-miR-3152-5p hsa-miR-3163
hsa-miR-34b-5p hsa-miR-3666 hsa-miR-3681-3p hsa-miR-3714 hsa-miR-374c-5p hsa-miR-3910 hsa-miR-3942-3p hsa-miR-4280 hsa-miR-4282 hsa-miR-4295 hsa-miR-4325 hsa-miR-449c-5p hsa-miR-454-3p hsa-miR-4671-3p hsa-miR-4680-3p hsa-miR-4684-5p hsa-miR-4768-5p hsa-miR-4797-5p hsa-miR-483-5p hsa-miR-506-3p hsa-miR-548at-5p hsa-miR-556-5p hsa-miR-561-3p hsa-miR-5696 hsa-miR-5697
hsa-miR-5700 hsa-miR-579-3p hsa-miR-601 hsa-miR-6080 hsa-miR-6501-3p hsa-miR-6504-3p hsa-miR-655-3p hsa-miR-664b-3p hsa-miR-6809-3p hsa-miR-6833-3p hsa-miR-6836-3p hsa-miR-6853-3p hsa-miR-759 hsa-miR-8076

microRNA set: TROVE2
